intermediate stratum of p2ZL
Mus musculus, Enrichr library Allen Brain Atlas

Set type: genes expressed above or below the brain average in a brain structure
Resource: http://www.brain-map.org/

Up-regulated or higher (301):
Pcdh9, Isl1, Gpx1, Ppard, Ccm2, Fah, Pcdha1, Trpm2, Wfdc5, Cit, Kcnj2, Fads6, Srgap1, Reg4, Kcnj12, Zdhhc14, Creg1, Cnksr1, Paqr8, Plekha8, Cdyl, Il27ra, Slc40a1, Fryl, Entrep1,
Lcn8, Afap1, Ramp3, Wnt3a, Rorb, Tmem139, Gss, Gtf2ird1, Tfcp2l1, Rasgrp4, Myo1b, Avpi1, Pdp1, L1cam, Rttn, Il9r, Lancl3, Opn3, Tnnt1, Chrna4, Hsd17b1, Th, Selenbp1, Pmch, Crybb3,
Heg1, Iqck, Atrx, Camk1d, Slc25a37, Sh3kbp1, Sema6a, Lsm12, Or10v1, Extl3, TP63, Cbx8, Agfg1, Lrtm2, Phlpp1, Prdx5, Cbx4, Capn10, Pde7b, Gabra4, Fbxo9, Bmper, Ccdc60, Or6a2, Myh13,
Grk5, Rab3c, Tiprl, Far2, Sel1l3, Prss37, Cnksr3, Oxnad1, Trdmt1, Ccdc136, Vsig8, Secisbp2l, Fancl, LHFP, Tmem163, Btbd2, Sat1, Prss41, Atg4a, Rims3, Gbe1, Htra4, Qrfpr, St3gal4, Tab3,
Plekha7, Clcf1, Slc6a16, Adamts15, Fhdc1, Fgf16, Irag1, Gpr82, Trpc3, Pakap, Nudt4, Lrrtm1, Frmd4a, Wipi1, Ddah1, Prox1, Cacnb2, Shisal1, Anapc7, Inpp4b, Epn3, St6galnac1, Xylt2, Fam110b, Cldnd2,
Tbc1d14, Fras1, Sebox, Ero1b, Ddhd1, Rnase9, Or1j1, Gabrd, Tmem236, Cacna1c, Kcnip4, Glipr2, Prkcd, Khdc4, Tmprss3, Alx4, Galnt5, Coro2a, AIM1, Ppp2r5d, Tspan14, Ptprj, Rgs16, Adamts19, SLC35E2B,
Adcy10, Ift57, Adarb2, Oas2, Zdhhc22, C9ORF142, Fgd3, Plekhg1, Oplah, Txn1, Tlr9, Fam20c, Grid2ip, Gpr12, Cdc25c, Vangl1, Adarb1, Ybey, Abca9, Cetn2, Gjc1, Iyd, Socs6, Ankrd34c, C2ORF88,
Pax6, Lef1, Slc22a15, Rgs8, Sash1, Ntng1, Angptl2, Ankle1, Guca2a, Kcnc2, Mybph, Gdpd5, Iah1, Ptar1, Tafa4, Tm7sf2, Slc25a41, Fabp1, F2r, Ehbp1, Tpd52l1, Usp44, Amotl1, Mmp15, Fbxo48,
Rrad, Dpt, Fem1c, Nr2f1, Kcnq3, Ogfrl1, Irf6, AKR1C4, Clmn, Rab4a, Rab37, Rora, Acsl3, Hcrt, Prss27, Drd3, KIAA0355, Mrgprd, Sh3d19, Arl5c, Prkch, Flnb, Ptpn3, Enah, Nrip3,
Lamp2, C1ORF174, Atp11c, Zfhx3, Golga4, Gzma, Eml3, Fign, Zscan21, Ankrd22, Ccdc7a, Zfp804a, Coch, Wdr86, Abhd12b, Hrh3, Mical2, Ankmy1, Tcf7l2, Ydjc, Rhou, Sptlc2, Grm1, Slc15a5, Phactr4,
Ptpn4, Dnaaf19, Ptpn7, Senp8, Retreg1, Mlec, Prr11, Atpaf1, Shd, Tln2, Ifi35, Caprin2, Edn3, Nrl, Gdf11, Il1b, Spock3, Plcb4, Or1n2, Pcdhb3, Vav3, Themis, Ppp4r4, Rpl27, Marco,
Slc9a1, B4galt5, Samd5, Slitrk6, Csrp1, Lig4, Atad5, En1, Phf20, Adgrf5, Syt9, Sack1e, Eml1, Efna4, Hycc2, Nell1, Apbb2, Has2, Rasl11a, Cdc6, Chst8, Zmat4, ZNF558, Scube2, Pkp2,
Hexim1

Down-regulated or lower (300):
Srsf11, Abhd5, Pigf, Pgd, Pcdhgb7, Dppa4, Islr, Fignl1, Mob3a, Gfpt2, A1cf, Mcm3, Ubxn4, Slc7a14, Glis3, S100a6, Cd274, Ephx1, H13, Musk, Pcdhgb1, Pgr, Degs2, Pcsk5, Tpbg,
Rnf41, Rest, Ift46, Rpa3, Rhbdf2, Gpr18, Mmp21, Map4k1, Cmtm7, Kcnmb1, Fcer1g, Btk, Rasa2, Slain2, Ints8, Notch4, Eif3k, Cyp26a1, Tmem37, Fbxo5, Or6b1, Rps10, Gmppb, Gata4, Acsm4,
Rgs14, Tbc1d8b, Slc5a7, Ckap2l, Ly6g5c, Acat2, Galc, Kcnq4, Cdkl4, Ccdc15, Suox, Mmd2, Ccdc18, Wdhd1, CXORF66, Nufip1, Lgals3, Trpc5, C1QTNF9B, Klrb1, Atp6v0a4, Smad3, C1galt1, Dtna, Dcbld1,
Ptpru, Etfb, Klhdc8b, Igfbp6, Sox5, P3h1, Exoc4, Rgsl1, Wscd2, Chst15, Plcb3, Inhbc, Cflar, Tmco4, C6ORF165, Fundc1, Kif9, Sgpp1, Lep, Syn3, Prss38, Pfkfb4, Or56a4, Ppil1, Gmip,
Mctp1, Xtbd1, Cenpn, Tmem74, Smoc1, Bmpr1a, Mpped2, Tom1l1, Adamts12, Tmbim4, Dennd3, Ctsk, Ampd1, Wwp2, Fibcd1, Meox1, Gdf9, Tbl1x, B3gnt2, Neurl1a, Rpp21, Rnf7, Cxcr1, Peli2, Gpx7,
Cop1, Gbp6, Trmt6, Sh2d7, Mdk, Nfya, Adora2b, C19ORF44, Tlr1, Slc15a3, Ahsg, Phf7, Tdg, Commd2, Tor1a, Acvr2a, C12ORF60, Mmp11, Dlgap2, Sell, Zfp354a, Duoxa2, G6pc1, Adam11, Rag2,
Elf3, Slc25a29, Gpr26, Gbp5, Sh2d1a, Pdia4, Aox1, Greb1l, Stx19, Rspo2, Gns, Tmem219, Gprasp3, Dusp18, Il2rb, Cfi, Snx11, Wfikkn2, Wfikkn1, Ctsz, Fscn3, Coq4, Aldh4a1, KIF4A, Rhbdd1,
Smurf2, Cimap1a, Arpc2, Dpp3, Ss18, Asb5, Rab34, Timp1, Gask1b, Rabl3, Nsmce1, Atp10b, Tbx10, Slc9a5, Aldh1l2, ZNF446, Zfp82, Plk5, Krt32, Prrx1, C18ORF54, Nipa2, Slc22a5, Cfap65, Fasl,
Taar2, Ctbp2, Nudcd2, P2ry10, Mrgprx3-ps, Slc39a6, Lad1, Ercc6l, Ssbp2, Ebf1, Pak6, Ascc3, Sfrp1, Ccn4, Me2, Lama3, Tagln2, Trdn, Tmem117, Slc25a14, Mpp4, Layn, Pex26, Bcl10, Mmp28,
Mesp1, Tram2, Ctdspl, Cripto, Lrrk2, Pla2g10, Rgs1, Dab1, Med21, Tmem221, Xkr9, Upk1b, Smoc2, Cep72, Lysmd3, Rfx3, Gtf2a2, Ttc38, Psmd12, Hps4, Mpzl2, Gpr87, Rnps1, Nynrin, Shh,
Fxyd1, Rhpn1, Zfp667, Prelp, SLC22A25, Rsad2, Cacybp, Tspyl5, Zc3h12c, Afdn, Xbp1, Pin1, Tspan31, Itgb5, Gsc2, Or10w1, Pdk4, Nfam1, Exoc5, Marchf4, Tmem185b, Cox4i2, Ankrd35, Tram1l1, Ube2g2,
Bik, Vps26b, Rnf40, Garin5a, C20ORF173, Lztfl1, Itgbl1, Itpr3, Omp, Sall3, Ppm1d, Ccr8, Casp8, C12ORF56, Hmgcs2, Tlr8, Onecut2, Stk4, Sla, Gtsf1l, Pgc, Lhx4, Catsper1, Cxcl10, Naf1
